Organism: Homo sapiens
Source: Harmonizome dataset GO Biological Process Annotations 2015
Set type: biological process

Genes (33):
ABHD12, ACP6, GK, GK2, GPAT2, GPD1, GPD1L, GPD2, LPCAT3, LPCAT4, MBOAT1, PLA1A, PLA2G10, PLA2G12A, PLA2G1B, PLA2G2A, PLA2G2D, PLA2G2E, PLA2G2F, PLA2G4A, PLA2G4D, PLA2G4E, PLA2G4F, PLA2G5, PLAAT3,
PLSCR1, PTDSS1, PTDSS2, SERINC1, SERINC2, SERINC3, SERINC5, SLC27A1

Set: alditol phosphate metabolic process
The chemical reactions and pathways involving alditol phosphates, any phosphorylated polyhydric alcohol derived from the acyclic form of a monosaccharide by reduction of its aldehyde or keto group to an alcoholic group. (Gene Ontology, GO_0052646)
Link: http://amigo.geneontology.org/amigo/term/GO:0052646
